progressive pseudorheumatoid arthropathy of childhood
Mus musculus, Alliance of Genome Resources disease annotations

A osteochondrodysplasia characterized by autosomal recessive inheritance with typical onset around 3 years of age, progressive severe degenerative joint disease, platyspondyly, epiphyseal enlargement but absence of inflammatory joint disease that has material basis in homozygous or compound heterozygous mutation in the CHST3 gene on chromosome 10q22.

Identifier: DOID:0090004
Synonyms: CCN6-RELATED CONDITION; PPAC; PPD; progressive pseudorheumatoid dysplasia; SEDT-PA; spondyloepiphyseal dysplasia tarda-progressive arthropathy syndrome
Parent terms: is a autosomal recessive disease; is a osteochondrodysplasia; is a arthropathy
Evidence codes: IEA electronic annotation; TAS traceable author statement

Associated genes (1):
- Ccn6 (cellular communication network factor 6): implicated, TAS (Ccn6<tm2Mawa>) PMID:24040393; TAS (Ccn6<tm1(cre)Mawa>) PMID:24040393; TAS (Ccn6<tm2Mawa>) PMID:15601861 | implicated via orthology, IEA based on CCN6 (Hsa)
